Organism: Homo sapiens
Source: Gene Ontology annotations
Aspect: molecular function
Evidence codes: EXP inferred from experiment; IBA biological aspect of ancestor; IDA direct assay; IEA electronic annotation; TAS traceable author statement

Genes annotated directly (1):
- HIBCH: enables, EXP PMID:8824301; IDA (has input (S)-3-hydroxyisobutyryl-CoA; has input 3-hydroxypropionyl-CoA) PMID:8824301; TAS; IEA; 1 more

GO term: 3-hydroxyisobutyryl-CoA hydrolase activity
Catalysis of the reaction: 3-hydroxy-2-methylpropanoyl-CoA + H2O = CoA + 3-hydroxy-2-methylpropanoate.
Identifier: GO:0003860
Parent terms: is a short-chain fatty acyl-CoA hydrolase activity
